Organism: Saccharomyces cerevisiae S288C
Source: Gene Ontology annotations
Aspect: molecular function
Further genes annotated only to more specific terms: 614
Evidence codes: IDA direct assay; IEA electronic annotation

Genes annotated directly (1):
- RNR1 (ribonucleotide-diphosphate reductase subunit RNR1): enables, IDA PMID:16537479

Genes annotated directly: enables, IEA (69):
- IMD4 (IMP dehydrogenase IMD4)
- IMD3 (IMP dehydrogenase IMD3)
- DED81 (asparagine--tRNA ligase DED81)
- POL3 (DNA-directed DNA polymerase delta POL3)
- REV3 (DNA-directed DNA polymerase)
- CDC60 (leucine--tRNA ligase CDC60)
- DIA4 (putative serine--tRNA ligase DIA4)
- PMA2 (H(+)-exporting P2-type ATPase PMA2)
- KRS1 (lysine--tRNA ligase KRS1)
- FRS2 (phenylalanine--tRNA ligase subunit alpha)
- RAD51 (recombinase RAD51)
- MSD1 (aspartate--tRNA ligase MSD1)
- RRP6 (exosome nuclease subunit RRP6)
- MSF1 (phenylalanine--tRNA ligase)
- ILS1 (isoleucine--tRNA ligase ILS1)
- YPK9 (putative acid anhydride hydrolase)
- MES1 (methionine--tRNA ligase MES1)
- TYS1 (tyrosine--tRNA ligase TYS1)
- ENA2 (Na(+)-exporting P-type ATPase ENA2)
- ISM1 (isoleucine--tRNA ligase ISM1)
- DNF1 (aminophospholipid-translocating P4-type ATPase DNF1)
- PMR1 (Ca(2+)/Mn(2+)-transporting P-type ATPase PMR1)
- POL5 (DNA-directed DNA polymerase)
- AIM10 (putative proline--tRNA ligase AIM10)
- PCA1 (cation-transporting P-type ATPase PCA1)
- YMR315W (uncharacterized protein)
- DNF3 (aminophospholipid-translocating P4-type ATPase DNF3)
- ENA5 (putative Na(+)-exporting P-type ATPase ENA5)
- GRS1 (glycine--tRNA ligase)
- MSW1 (tryptophan--tRNA ligase MSW1)
- DRS2 (aminophospholipid-translocating P4-type ATPase DRS2)
- YHR020W (proline--tRNA ligase)
- POL2 (DNA polymerase epsilon catalytic subunit)
- DNF2 (aminophospholipid-translocating P4-type ATPase DNF2)
- PMC1 (calcium-transporting ATPase PMC1)
- MST1 (threonine--tRNA ligase MST1)
- ADE12 (adenylosuccinate synthase)
- MSY1 (tyrosine--tRNA ligase MSY1)
- PMA1 (H(+)-exporting P2-type ATPase PMA1)
- FRS1 (phenylalanine--tRNA ligase subunit beta)
- YNL040W (putative alanine--tRNA ligase)
- CCC2 (Cu(2+)-transporting P-type ATPase CCC2)
- YDR341C (arginine--tRNA ligase)
- GRS2 (putative glycine--tRNA ligase)
- VAS1 (valine--tRNA ligase)
- GLN4 (glutamine--tRNA ligase)
- GUS1 (glutamate--tRNA ligase GUS1)
- MSK1 (lysine--tRNA ligase MSK1)
- DPS1 (aspartate--tRNA ligase DPS1)
- ALA1 (alanine--tRNA ligase)
- THS1 (threonine--tRNA ligase THS1)
- SGS1 (ATP-dependent DNA helicase SGS1)
- GAL80 (transcription regulator GAL80)
- RPB4 (DNA-directed RNA polymerase II subunit RPB4)
- ENA1 (Na(+)/Li(+)-exporting P-type ATPase ENA1)
- POL1 (DNA-directed DNA polymerase alpha catalytic subunit POL1)
- WRS1 (tryptophan--tRNA ligase WRS1)
- CRS1 (cysteine--tRNA ligase)
- MSR1 (arginine--tRNA ligase MSR1)
- NEO1 (aminophospholipid-translocating P4-type ATPase NEO1)
- SES1 (serine--tRNA ligase SES1)
- MSM1 (methionine--tRNA ligase MSM1)
- RPC17 (DNA-directed RNA polymerase III subunit RPC17)
- IMD2 (IMP dehydrogenase IMD2)
- NAM2 (leucine--tRNA ligase NAM2)
- DMC1 (recombinase DMC1)
- MSE1 (glutamate--tRNA ligase MSE1)
- SPF1 (ion-transporting P-type ATPase SPF1)
- SLM5 (asparagine--tRNA ligase SLM5)

GO term: nucleotide binding
Binding to a nucleotide, any compound consisting of a nucleoside that is esterified with (ortho)phosphate or an oligophosphate at any hydroxyl group on the ribose or deoxyribose.
Identifier: GO:0000166
Parent terms: is a nucleoside phosphate binding; is a heterocyclic compound binding
Child terms with annotated genes: purine nucleotide binding (626); cyclic nucleotide binding (1); ribonucleotide binding (601); flavin adenine dinucleotide binding (35)
